Human adenovirus 11a L1 protein IIIa precursor
Homo sapiens, Enrichr library Virus-Host PPI P-HIPSTer 2020

Set type: human proteins that interact, or are predicted to interact, with a virus or viral protein
Resource: http://phipster.org/

Genes (15):
- BAG3 (BAG cochaperone 3)
- TRIM28 (tripartite motif containing 28)
- STAT1 (signal transducer and activator of transcription 1)
- EP300 (EP300 lysine acetyltransferase)
- GRB2 (growth factor receptor bound protein 2)
- ATM (ATM serine/threonine kinase)
- UBC (ubiquitin C)
- ESR1 (estrogen receptor 1)
- APP (amyloid beta precursor protein)
- STAT3 (signal transducer and activator of transcription 3)
- SRC (SRC proto-oncogene, non-receptor tyrosine kinase)
- BRCA1 (BRCA1 DNA repair associated)
- YWHAQ (tyrosine 3-monooxygenase/tryptophan 5-monooxygenase activation protein theta)
- CTNNB1 (catenin beta 1)
- HSPA4 (heat shock protein family A (Hsp70) member 4)
